# IRF1 (interferon regulatory factor 1)

Organism: Homo sapiens
Source: ChEA3 tissue library, innate immunity
Content: genes co-expressed with the factor in samples of this tissue

Co-expressed genes (300):
GBP2, GBP1, HAPLN3, LAP3, GCH1, TRIM21, TAP1, APOL1, GBP4, ZNF277, RIPK2, NEURL3, APOL6, GBP1P1, RNF19B, IL15RA, PTGES3P1, BATF2, PML, RELA, ZNFX1, IL15, GBP5, USP6NL, CD274,
APOL2, TNFAIP3, TNFAIP8, NFKBIA, ACOT9, DYNLT1, N4BP2L1, SLAMF7, TICAM2, TRAF1, GBP3, ZNF267, GTPBP1, CYLD, PHF11, SOCS1, CD40, TRIM26, UBE2L6, RIPK1, ETV7, IDO1, SP140L, CYRIA, WARS1,
GPR132, SHFL, PNRC1, ARID5A, FBXO6, PDE4B, PARP14, EPSTI1, MEFV, STX11, CASP7, CGAS, DHX58, TDRD7, DCP1A, TICAM1, CMTR1, ICAM1, CFLAR, TMEM140, ABI1, TRIM25, APOL3, PRPF3, TNFAIP2,
IFIH1, OSER1, STAT2, CTNNBL1, BCL2A1, VRK2, SOCS3, JAK2, PPP3CC, LRRFIP2, HLA-F, ZC3H12A, TIFA, ELK1, UBE2Z, XRN1, HLA-E, TRIP10, CARINH, PARP12, NFKB2, CASP4, ARL5B, SLC25A28, ABTB2,
IL10RA, DTX3L, SOD2, ADORA2A, SAV1, KDM6A, KLF9, ZC3HAV1, RCSD1, PTPN2, RBM7, ELOVL7, IFI44, STAT4, DRAM1, TAP2, RHBDF2, XAF1, IL7, DNAJB6, OASL, GTF2B, PIM2, NBN, ACOX3,
SERPINB1, DDX60, MARCHF3, DDX60L, RNF213, PARP11, B4GALT5, HELZ2, SP100, IFI35, SMCO4, MUC1, ISG20, AC009950.1, LCP2, GAPDHP14, RAPGEF2, STX17, PARP9, RIGI, WBP4, PTPN1, RTP4, MOV10, CMPK2,
LITAF, NECTIN2, SLFN5, RBCK1, MAP3K8, PLSCR1, PSTPIP2, HIVEP2, PARP15, ANKRD22, ZBTB42, STAT5A, PALM2AKAP2, SERPINB9, ATXN7L1, SQOR, CMAHP, NOCT, CDC42EP2, ADA, SAMSN1, IFIT5, CD83, BAZ1A, TRIM11,
ZNF200, ZPR1P1, AIM2, SAT1, GADD45B, HLA-L, IRF2, TNFSF13B, TRADD, WDR45, NLRC5, COQ10B, PLAGL1, DUSP2, MX2, PPP1R15B, CASP5, PRXL2C, DYRK3, CYP21A2, PSME2, IRF9, CDKN1A, PPP4R1L, ACOD1,
SECTM1, IL27, SBNO2, PCGF5, CCRL2, PDGFRL, ARAP2, GRAMD2B, BLVRA, HCAR2, FAM177A1, ANKLE2, STAT3, SMTNL1, KMO, HERC6, CR1L, BANP, MICB, NAPA, PELI1, PIM1, C3orf38, SSTR2, TRAF3IP2,
SP110, NFKB1, ATF3, PLGRKT, CCL4, CASP10, RSAD2, IER5, GRAMD1A, LYSMD2, PMAIP1, TRAFD1, FKRP, BTN3A3, SLC31A2, EHD1, TENT2, TNIP1, NCOA7, IL1RN, PANX1, RIPOR3, SDC4, MASTL, PTGIR,
HES4, BMAL2, MB21D2, SLCO3A1, IFIT3, WTAP, PIM3, NMI, CBLN3, SLC41A2, HDX, HLX, LACTB, SLAMF1, RBBP8, MMAA, ISOC1, TNFSF9, NOD2, BCL3, IL4R, MAMLD1, BIRC2, CNP, ELF4,
TJP2, ATF7IP2, GSDMD, ASTL, HPN, RND1, ZNRF2, TANK, MCOLN2, RNF149, NFKBIZ, RFFL, COXFA4L3, TMEM106A, PXT1, IRAK2, RAP2C, RNF31, CASP1, NOD1, TINF2, CXCL10, ELL, CYTH1, LIMK2
